Disease: hemoglobinopathy
Species: Rattus norvegicus
Database: Alliance of Genome Resources disease annotations
Description: A group of inherited disorders characterized by structural alterations within the hemoglobin molecule.
Identifier: DOID:2860
Synonyms: hemoglobinopathies
Parent terms: is a congenital hemolytic anemia
Child terms with annotated genes: sickle cell disease (47); thalassemia (44); methemoglobinemia (9); hemoglobin C disease (3)
Evidence codes: IEA electronic annotation

Associated genes (3):
- Hbb-b1 (hemoglobin, beta adult major chain): implicated via orthology, IEA based on HBB (Hsa)
- Hbb-bt (hemoglobin, beta adult t chain): implicated via orthology, IEA based on HBB (Hsa)
- Hbbl1 (hemoglobin subunit beta like 1): implicated via orthology, IEA based on HBB (Hsa)

Further genes annotated to more specific terms (72):
- Cd36 (CD36 molecule)
- Gh1 (growth hormone 1)
- Hba-a2 (hemoglobin alpha, adult chain 2)
- Cd40lg (CD40 ligand)
- Mbl2 (mannose binding lectin 2)
- Ins1 (insulin 1)
- Gch1 (GTP cyclohydrolase 1)
- Alad (aminolevulinate dehydratase)
- RT1-B (RT1 class II, locus B)
- Nos3 (nitric oxide synthase 3)
- Tgfb1 (transforming growth factor, beta 1)
- Apoe (apolipoprotein E)
- Cyb5r2 (cytochrome b5 reductase 2)
- Hfe (homeostatic iron regulator)
- Atrx (ATRX, chromatin remodeler)
- Hmbs (hydroxymethylbilane synthase)
- Gpx1 (glutathione peroxidase 1)
- Cttn (cortactin)
- Tert (telomerase reverse transcriptase)
- Ephb4 (EPH receptor B4)
- C3 (complement C3)
- Alb (albumin)
- Hmox1 (heme oxygenase 1)
- Hamp (hepcidin antimicrobial peptide)
- Gstt1 (glutathione S-transferase theta 1)
- Ins2 (insulin 2)
- Piezo1 (piezo-type mechanosensitive ion channel component 1)
- Cyp2c66 (cytochrome P450, family 2, subfamily c, polypeptide 66)
- Cyp2c55 (cytochrome P450, family 2, subfamily c, polypeptide 55)
- Il1a (interleukin 1 alpha)
- Vegfa (vascular endothelial growth factor A)
- Hba-a3 (hemoglobin alpha, adult chain 3)
- Gsr (glutathione-disulfide reductase)
- F3 (coagulation factor III, tissue factor)
- Gstm2 (glutathione S-transferase mu 2)
- Col1a1 (collagen type I alpha 1 chain)
- Lbr (lamin B receptor)
- Cyp2c6 (cytochrome P450, family 2, subfamily C, polypeptide 6)
- F2 (coagulation factor II, thrombin)
- Pgf (placental growth factor)
- Pecam1 (platelet and endothelial cell adhesion molecule 1)
- Hbe1 (hemoglobin subunit epsilon 1)
- Hk1 (hexokinase 1)
- Mthfr (methylenetetrahydrofolate reductase)
- Sftpa1 (surfactant protein A1)
- Cyb5r1 (cytochrome b5 reductase 1)
- Hba-a1 (hemoglobin alpha, adult chain 1)
- Cyb5r3 (cytochrome b5 reductase 3)
- Pon1 (paraoxonase 1)
- Apob (apolipoprotein B)
- Klf1 (KLF transcription factor 1)
- Il6 (interleukin 6)
- Hbg1 (hemoglobin subunit gamma 1)
- Ppp1r15a (protein phosphatase 1, regulatory subunit 15A)
- Gata1 (GATA binding protein 1)
- Igfbp3 (insulin-like growth factor binding protein 3)
- RT1-Bb (RT1 class II, locus Bb)
- Cfb (complement factor B)
- Hbs1l (HBS1-like translational GTPase)
- Slc4a1 (solute carrier family 4 member 1 (Diego blood group))
- Nppb (natriuretic peptide B)
- Spta1 (spectrin, alpha, erythrocytic 1)
- Cyb5a (cytochrome b5 type A)
- Hp (haptoglobin)
- Ackr1 (atypical chemokine receptor 1 (Duffy blood group))
- Mdfic (MyoD family inhibitor domain containing)
- Il1b (interleukin 1 beta)
- Tnf (tumor necrosis factor)
- Gstm1 (glutathione S-transferase mu 1)
- Bcl11a (BCL11 transcription factor A)
- Hbe2 (hemoglobin, epsilon 2)
- Cyp2c24 (cytochrome P450, family 2, subfamily c, polypeptide 24)
